# GOBP_LYMPHOCYTE_ANERGY

Organism: Homo sapiens
Source: MSigDB 2026.2.Hs, GO biological process

lymphocyte anergy

Members (6):
- CLC (Charcot-Leyden crystal galectin)
- FOXP3 (forkhead box P3)
- HLA-B (major histocompatibility complex, class I, B)
- LILRB4 (leukocyte immunoglobulin like receptor B4)
- NR5A2 (nuclear receptor subfamily 5 group A member 2)
- PHLPP1 (PH domain and leucine rich repeat protein phosphatase 1)

Exact source: GO:0002249
